Gene list: VAMP2
Species: Homo sapiens
Database: Harmonizome dataset Pathway Commons Protein-Protein Interactions
Description: vesicle-associated membrane protein 2 (synaptobrevin 2). The protein encoded by this gene is a member of the vesicle-associated membrane protein (VAMP)/synaptobrevin family. Synaptobrevins/VAMPs, syntaxins, and the 25-kD synaptosomal-associated protein SNAP25 are the main components of a protein complex involved in the docking and/or fusion of synaptic vesicles with the presynaptic membrane. This gene is thought to participate in neurotransmitter release at a step between docking and fusion. The protein forms a stable complex with syntaxin, synaptosomal-associated protein, 25 kD, and synaptotagmin. It also forms a distinct complex with synaptophysin. It is a likely candidate gene for familial infantile myasthenia (FIMG) because of its map location and because it encodes a synaptic vesicle protein of the type that has been implicated in the pathogenesis of FIMG. [provided by RefSeq, Jul 2008] (NCBI Entrez Gene Database, 6844)
Link: http://www.ncbi.nlm.nih.gov/gene/6844
Set type: interacting protein
Association: protein-protein associations from low-throughput or high-throughput protein-protein interaction data
Measurement: association by data aggregation

Genes (370):
AVP, SYP, CACNA1E, PPP1CA, GDI2, FLOT1, ECH1, CPLX1, SYPL1, GNAI1, CACNA2D3, LDHAL6A, STX4, TUBB6, HTR1A, RAB3GAP2, PUM1, GNAO1, PSMB7, PTPN11, GNB2, CLINT1, SRI, PPFIA1, OXTR,
UBAP2L, GNB3, EXOC1, CNGA1, CATSPERG, PRKACA, TRPC1, NAPB, ITPR1, TRPM6, RRBP1, ADRB1, CHRM4, HTR1E, TRPM8, SERPINH1, DDAH1, HNRNPA2B1, VAPA, CKB, GAPDH, ADRA2B, TPCN1, MRPL16, PCP4,
CACNB4, FH, CALU, HSP90AA1, ATP2B3, HTR3B, PSMA5, CLTA, CAB39, MCOLN3, TRPM2, BOLA2, GEMIN4, TRPC6, HSPA5, BPNT1, TRPV5, TUBA1A, NUDT3, RAB1A, SYN2, STX12, PSMA3, SKP1, RABAC1,
RNH1, DPYSL2, STIM1, GRM2, CALM1, UBE3B, THBS1, QDPR, PPFIA4, HSPA6, GUK1, SH3BGRL2, PRKAR2B, MYH9, CNTNAP2, SLC6A2, TIMM50, CATSPER1, VAMP7, FBXO2, TRPV6, ATP6V0A1, FLNA, DNAJC6, GNG8,
RYR1, LTN1, PSMA7, SLC5A3, UBC, TDP1, CLIC2, TPI1, SYN1, TUBA1B, PPP3R1, SNAP23, PSMA2, S100A16, DCD, PSMA6, TUBB3, GNG3, TRIM21, PPFIA3, FTL, IQCB1, HTR3D, STX2, PEBP1,
GET3, CACNB2, MCOLN1, PSMB3, ADRA2C, RAB14, EEF1A1, SGPL1, STXBP1, TRPC4, TRPV4, DNAJC5, CATSPER3, STX1A, TAX1BP3, SMN2, SF1, ACTB, SEC16A, CACNA1C, FLG2, POMC, STX6, SH3D19, STX3,
PRDX5, USP7, EXOC4, TUBB, CHAT, RIMS1, ADRA1A, DNM1, CACNA1B, LOX, ATP6V1G2, CACNA1A, SFXN3, TSPOAP1, CACNA1D, CACNG2, FAR1, CACNB3, PGK1, TRPV3, ATP5F1A, ATP1A1, PRKACB, CNGB1, RAB3C,
GDI1, ENO3, INS, HSPB1, TUBA4A, GSTM1, MAG, SLC25A6, XPOT, TUBA4B, PFDN2, VAPB, BCAP31, HADHB, UBE2V1, SYN3, RYR3, GPC4, GNAQ, CHRNA1, HNRNPF, NRF1, FLOT2, SEC22B, TPCN2,
TUBB4B, RCN2, PAFAH1B1, PENK, MDH1, DTD1, DYNLL1, TRAP1, ALDOA, MAP1B, ITPR3, UBA52, GNA11, GNA14, BAG6, STX1B, P2RX1, ATP13A2, TRPM3, ATP2B2, TRPV2, HTR1D, PRKAR2A, ANXA2, CALB1,
CATSPERB, CEP290, PDYN, PRKD3, EIF5A, PSMB5, NUP188, ALB, FYCO1, ASPH, GNB4, GEMIN2, CKM, MYO1C, HSPA8, GNB1, SEPTIN9, TUBA1C, STX7, PPFIA2, MSR1, MAPRE1, ATP2B4, UNC13B, SVOPL,
IQGAP3, NAP1L1, DRC4, ATP4A, RYR2, LAMTOR3, TRPA1, HADHA, UBE2K, FKBP2, ILF3, GNG11, PRKDC, PRKACG, ADRA1B, DSG1, TWF2, GRB10, CATSPER2, HTR1B, GNAT2, ERC2, HSPA9, PGAM1, CKMT1A,
VAMP8, SCFD1, TRPC3, FTH1, NSF, GRM3, TRPC4AP, STXBP2, TRPV1, RAB35, PEA15, CDIPT, ABCC2, SLC6A3, ANGPT2, NAPA, SDCBP, PRKX, TRDN, CACNG4, STX11, VAMP3, GNAI2, TRPM7, PPP1CC,
HTR3C, SQOR, FLNC, VTI1B, ANKAR, RPS12, TMED10, OXCT1, PSMB1, EMD, HGS, ATP2B1, TRH, FKBP1B, ACAD9, UBXN1, GNAI3, UCHL1, CRISPLD2, PGD, CATSPERD, ITPR2, ACAA2, PRDX1, LPCAT2,
PSMA4, TRPC7, MCOLN2, GNG4, DNAJA1, ITGA11, CALCOCO2, IGHG1, DRD1, PSMB6, CATSPER4, CACNA2D2, PSMA1, PSMB2, YBX1, ORAI1, TUBB2A, HIRIP3, TRPM1, STX8, FSCN1, ADRA2A, PCP4L1, YWHAB, STXBP3,
TRPC5, SPATA24, HRNR, NEFM, DSP, HSD17B4, CLTC, HTR3A, CACNB1, TUBB8, UBE2M, DRD5, CHRM2, SLC30A5, CPLX2, HTR1F, SLC25A3, SYT1, SNAP25, HBA2
